Organism: Rattus norvegicus
Source: miEAA, GO Annotations indirect mature

microRNAs (1):
rno-miR-30a-5p

microRNA set: phosphatidylinositol 3-kinase complex, class III, type II (GO:0034272)
